GO term: adaptive immune response based on somatic recombination of immune receptors built from immunoglobulin superfamily domains
Species: Mus musculus
Database: Gene Ontology annotations
Description: An immune response mediated by lymphocytes expressing specific receptors for antigen produced through a somatic diversification process that includes somatic recombination of germline gene segments encoding immunoglobulin superfamily domains. Recombined receptors for antigen encoded by immunoglobulin superfamily domains include T cell receptors and immunoglobulins (antibodies) produced by B cells. The first encounter with antigen elicits a primary immune response that is slow and not of great magnitude. T and B cells selected by antigen become activated and undergo clonal expansion. A fraction of antigen-reactive T and B cells become memory cells, whereas others differentiate into effector cells. The memory cells generated during the primary response enable a much faster and stronger secondary immune response upon subsequent exposures to the same antigen (immunological memory). An example of this is the adaptive immune response found in Mus musculus.
Identifier: GO:0002460
Parent terms: is a adaptive immune response
Child terms with annotated genes: T cell mediated immunity (38); tolerance induction dependent upon immune response (5); germinal center formation (8); B cell mediated immunity (188); T-helper 1 type immune response (27); T-helper 17 type immune response (17); adaptive immune memory response involving T cells and B cells (3); primary adaptive immune response involving T cells and B cells (1)
Aspect: biological process
Evidence codes: IDA direct assay

Genes annotated directly (1):
- Tgfb1 (transforming growth factor, beta 1): involved in, IDA PMID:19501566

Further genes annotated to more specific terms (272):
Adam17, AI182371, Aicda, Aire, Bach2, Batf, Bcl10, Bcl3, Bcl6, Btk, C1qa, C1qb, C1qc, C1ra, C1rb, C1s1, C1s2, C2, C3, C3ar1, C4a, C4b, C4bp, Card9, Ccr6,
Cd19, Cd27, Cd40, Cd40lg, Cd46, Cd70, Cd74, Cd81, Cd8a, Cfh, Cr1l, Cr2, Cracr2a, Crp, Csf2rb, Csf2rb2, Ctsc, Ctsh, Ebag9, Emp2, Entpd7, Ephb6, Ercc1, Exo1, Exosc3,
Exosc6, Fas, Fcer1a, Fcer1g, Fcer2a, Fcgr1, Fcgr2b, Fcgr3, Fcgr4, Fcmr, Fcrlb, Foxp3, Gadd45g, Gata3, Gfus, Gzmb, Gzmm, H2-DMa, Hc, Hmgb1, Hprt1, Hras, Hspd1, Icam1, Icosl,
Igh-J, Igh-VJ558, Igh-VX24, Igha, Ighd, Ighe, Ighg, Ighg1, Ighg2a, Ighg2b, Ighg2c, Ighg3, Ighm, Ighv1-11, Ighv1-12, Ighv1-15, Ighv1-16, Ighv1-22, Ighv1-23, Ighv1-24, Ighv1-26, Ighv1-31, Ighv1-34, Ighv1-39, Ighv1-4,
Ighv1-42, Ighv1-43, Ighv1-47, Ighv1-5, Ighv1-50, Ighv1-53, Ighv1-54, Ighv1-55, Ighv1-56, Ighv1-58, Ighv1-61, Ighv1-62-3, Ighv1-63, Ighv1-64, Ighv1-66, Ighv1-67, Ighv1-7, Ighv1-72, Ighv1-75, Ighv1-76, Ighv1-77, Ighv1-78, Ighv1-80, Ighv1-81, Ighv1-82,
Ighv1-84, Ighv1-85, Ighv10-1, Ighv10-3, Ighv11-1, Ighv11-2, Ighv12-3, Ighv13-2, Ighv14-1, Ighv14-2, Ighv14-3, Ighv14-4, Ighv16-1, Ighv2-2, Ighv2-3, Ighv2-4, Ighv2-5, Ighv2-6, Ighv2-6-8, Ighv2-7, Ighv2-9, Ighv2-9-1, Ighv3-1, Ighv3-3, Ighv3-4,
Ighv3-5, Ighv3-6, Ighv3-8, Ighv4-1, Ighv5-12, Ighv5-12-4, Ighv5-16, Ighv5-17, Ighv5-4, Ighv5-6, Ighv5-9, Ighv6-3, Ighv6-4, Ighv6-5, Ighv6-6, Ighv6-7, Ighv8-11, Ighv8-12, Ighv8-13, Ighv8-2, Ighv8-4, Ighv8-5, Ighv8-6, Ighv8-8, Ighv8-9,
Ighv9-1, Ighv9-2, Ighv9-3, Ighv9-4, Iglc1, Iglc2, Iglc3, Igll1, Il10, Il12a, Il12b, Il12rb1, Il12rb2, Il13ra2, Il17ra, Il18, Il18bp, Il18r1, Il2rb, Il4, Il4ra, Il6, Il6ra, Il9, Il9r,
Inpp5d, Irf4, Irf7, Jag1, Jak2, Kdm5d, Klhl6, Lef1, Lig4, Ly9, Lyst, Mad2l2, Mef2c, Mlh1, Msh2, Msh6, Mtor, Myd88, Myo1g, Nbn, Nfkb2, Nfkbiz, Notch1, Otud5, Pcyt1a,
Phb1, Pirb, Prdm16, Prf1, Prkcd, Rab27a, Raet1e, Relb, Rftn1, Rnf168, Rnf8, Rora, Rorc, Sanbr, Sema4a, Serpinb9, Serpinb9b, Shld1, Shld2, Shld3, Slamf6, Slfn2, Snap23, Spag6l, Spn,
Stat3, Stat4, Stat6, Stx11, Stxbp2, Swap70, Tbx21, Tcirg1, Tmem98, Tnfsf13, Traf3ip2, Traf6, Treml4, Trex1, Unc13d, Ung, Vamp8, Vegfa, Xrcc4, Zbtb46, Zp3, Zp3r
